Organism: Danio rerio
Source: ZFIN single-gene phenotypes, by affected structure or process
Aspect: zebrafish anatomy

Genes whose perturbation gives this phenotype (7):
- adgrg6 (adhesion G protein-coupled receptor G6): (increased amount) adgrg6<fr24/fr24> ZDB-PUB-190611-12; (increased amount) adgrg6<tb233c/tb233c> ZDB-PUB-190611-12; (swollen) adgrg6<fr24/fr24> ZDB-PUB-190611-12; 1 more
- atp1b2b (ATPase Na+/K+ transporting subunit beta 2b): (malformed) AB + MO3-atp1b2b ZDB-PUB-080922-14
- mir15a-1 (microRNA 15a-1): (aplastic) WT + MO1-mir15a-1 ZDB-PUB-090511-8
- ext2 (exostosin glycosyltransferase 2): (increased amount) ext2<tw25e/tw25e> ZDB-PUB-220914-11
- jag1b (jagged canonical Notch ligand 1b): (increased thickness) jag1b<jj59/jj59> (AB) ZDB-PUB-070629-12
- eya4 (EYA transcriptional coactivator and phosphatase 4): (malformed) AB + MO1-eya4 ZDB-PUB-080922-14; (malformed) AB + MO2-eya4 ZDB-PUB-080922-14
- smo (smoothened, frizzled class receptor): (shape) smo<jj392/jj392> (AB) ZDB-PUB-070629-12; (increased thickness) smo<jj392/jj392> (AB) ZDB-PUB-070629-12

Phenotype: pillar of the anterior semicircular canal
Pillar of the semicircular canal around whose perimeter runs the anterior semicircular canal.
Identifier: ZFA:0007054
Synonyms: anterior hub of the semicircular canal; anterior pillar; anterior pillar of the semicircular canal
Parent terms: is a pillar of the semicircular canal; part of anterior semicircular canal
